GO term: intermembrane lipid transfer
Species: Xenopus laevis
Database: Gene Ontology annotations
Description: The transport of lipids between membranes in which a lipid molecule is transported through an aqueous phase from the outer leaflet of a donor membrane to the outer leaflet of an acceptor membrane. This process does not require metabolic energy and can be either spontaneous or mediated by lipid transfer proteins (LTPs).
Identifier: GO:0120009
Parent terms: is a lipid transport; is a membrane organization
Aspect: biological process
Evidence codes: IEA electronic annotation; ISS sequence or structural similarity

Genes annotated directly (1):
- bltp3b.L (bridge-like lipid transfer protein family member 3B L homeolog): acts upstream of or within, ISS

Genes annotated directly: acts upstream of or within, IEA (6):
gltpd2.L, gltp.L, cptp.L, gltpd2.S, plekha8.L, gltp.S
